Organism: Mus musculus
Source: Gene Ontology annotations
Aspect: biological process
Further genes annotated only to more specific terms: 430
Evidence codes: IEA electronic annotation; IMP mutant phenotype; ISO sequence orthology; ISS sequence or structural similarity

Genes annotated directly (10):
- Aida (axin interactor, dorsalization associated): acts upstream of or within, IMP PMID:17681137
- Ankra2 (ankyrin repeat family A member 2): involved in, ISS; IEA; ISO
- Bbs10 (Bardet-Biedl syndrome 10): acts upstream of or within, ISO
- Dab2ip (disabled 2 interacting protein): involved in, IMP PMID:19948740; IEA; ISO
- Hes1 (hes family bHLH transcription factor 1): involved in, ISO; IEA
- Ikbke (inhibitor of kappaB kinase epsilon): involved in, IMP PMID:21822257
- Insm1 (insulinoma-associated 1): involved in, ISS; IEA; ISO
- Ticam1 (TIR domain containing adaptor molecule 1): acts upstream of or within, IMP (regulates protein-containing complex assembly) PMID:12872135
- Tnfsf18 (tumor necrosis factor (ligand) superfamily, member 18): involved in, IMP (has input Agtr1b; occurs in spleen; occurs in monocyte; happens during inflammatory response; has input Agtr1b) PMID:24107315
- Ulk4 (unc-51-like kinase 4): acts upstream of or within, IMP PMID:35522199

Genes annotated directly: involved in, IEA; ISO (7):
Apoe, Cd36, Lats1, Ncln, Pink1, Ptpn11, Traf2

Genes annotated directly: involved in, ISO (8):
- Dut (deoxyuridine triphosphatase)
- Hcfc1 (host cell factor C1)
- Hjurp (Holliday junction recognition protein)
- Hrg (histidine-rich glycoprotein)
- Ica1 (islet cell autoantigen 1)
- Igtp (interferon gamma induced GTPase)
- Irgm1 (immunity-related GTPase family M member 1)
- Irgm2 (immunity-related GTPase family M member 2)

GO term: regulation of protein-containing complex assembly
Any process that modulates the frequency, rate or extent of protein complex assembly.
Identifier: GO:0043254
Parent terms: is a regulation of cellular component biogenesis; is a regulation of cellular component organization
Regulates: regulates protein-containing complex assembly
Child terms with annotated genes: regulation of exocyst assembly (2); regulation of synaptic vesicle priming (15); negative regulation of protein-containing complex assembly (149); positive regulation of protein-containing complex assembly (234); regulation of protein polymerization (200); regulation of protein oligomerization (8); regulation of integrin activation (19); regulation of SNARE complex assembly (7); regulation of RNA polymerase II transcription preinitiation complex assembly (10); regulation of podosome assembly (20); regulation of chaperone-mediated protein complex assembly (1); regulation of high-density lipoprotein particle assembly (3); regulation of kinetochore assembly (3); regulation of proteasome assembly (1); regulation of AIM2 inflammasome complex assembly (4); regulation of nodal receptor complex assembly (1); regulation of NLRP3 inflammasome complex assembly (59); regulation of formation of translation preinitiation complex (1); regulation of death-inducing signaling complex assembly (2); regulation of VCP-NPL4-UFD1 AAA ATPase complex assembly (1); regulation of Wnt-Frizzled-LRP5/6 complex assembly (1); regulation of shelterin complex assembly (2); regulation of beta-catenin-TCF complex assembly (2); regulation of telomerase catalytic core complex assembly (2); regulation of clathrin coat assembly (7); regulation of eukaryotic translation initiation factor 4F complex assembly (1); regulation of mediator complex assembly (1)
